Set: Anti-Glomerular Basement Membrane Disease
Species: Homo sapiens
Database: Enrichr library DisGeNET
Set type: genes associated with a disease
Resource: https://www.disgenet.org

Genes (18):
- ATN1 (atrophin 1)
- B3GAT1 (beta-1,3-glucuronyltransferase 1)
- CERT1 (ceramide transporter 1)
- COL4A3 (collagen type IV alpha 3 chain)
- DDR1 (discoidin domain receptor tyrosine kinase 1)
- FCGR2A (Fc gamma receptor IIa)
- FCGR2B (Fc gamma receptor IIb)
- FCGR3A (Fc gamma receptor IIIa)
- FCGR3B (Fc gamma receptor IIIb)
- GNAO1 (G protein subunit alpha o1)
- HLA-DQB1 (major histocompatibility complex, class II, DQ beta 1)
- HLA-DQB2 (major histocompatibility complex, class II, DQ beta 2)
- HLA-DRB1 (major histocompatibility complex, class II, DR beta 1)
- IL1RN (interleukin 1 receptor antagonist)
- LOC105369230
- PPARA (peroxisome proliferator activated receptor alpha)
- RBM45 (RNA binding motif protein 45)
- RPS19 (ribosomal protein S19)
